Phenotype: resistance to chemicals: normal (methyl methanesulfonate)
Species: Nakaseomyces glabratus CBS 138
Database: Candida Genome Database phenotype annotations
Parent terms: is a resistance to chemicals: normal

Genes whose perturbation gives this phenotype (2):
- CKA1 (casein kinase 2 catalytic subunit CKA1): null, haploid, classical genetics PMID:37891489
- CKA2 (casein kinase 2 catalytic subunit CKA2): null, haploid, classical genetics PMID:37891489
